Organism: Homo sapiens
Source: Human Protein Atlas

Genes (133):
- ACTB (actin beta)
- AIMP2 (aminoacyl tRNA synthetase complex interacting multifunctional protein 2)
- ANLN (anillin, actin binding protein)
- AP5Z1 (adaptor related protein complex 5 subunit zeta 1)
- AVL9 (AVL9 cell migration associated)
- BBS9 (Bardet-Biedl syndrome 9)
- BLVRA (biliverdin reductase A)
- BRAT1 (BRCA1 associated ATM activator 1)
- BZW2 (basic leucine zipper and W2 domains 2)
- C1GALT1 (core 1 synthase, glycoprotein-N-acetylgalactosamine 3-beta-galactosyltransferase 1)
- C7orf25 (chromosome 7 open reading frame 25)
- CBX3 (chromobox 3)
- CCDC126 (coiled-coil domain containing 126)
- CCT6A (chaperonin containing TCP1 subunit 6A)
- CCT6B (chaperonin containing TCP1 subunit 6B)
- CCZ1 (CCZ1 vacuolar protein trafficking and biogenesis associated)
- CCZ1B (CCZ1B vacuolar protein trafficking and biogenesis associated)
- CDCA7L (cell division cycle associated 7 like)
- CDK13 (cyclin dependent kinase 13)
- CHCHD2 (coiled-coil-helix-coiled-coil-helix domain containing 2)
- CHLSN (cholesin)
- COA1 (cytochrome c oxidase assembly factor 1)
- COX19 (cytochrome c oxidase assembly factor COX19)
- COXFA4 (cytochrome c oxidase associated subunit FA4)
- CYCS (cytochrome c, somatic)
- DBNL (drebrin like)
- DDX56 (DEAD-box helicase 56)
- DNAAF5 (dynein axonemal assembly factor 5)
- EIF2AK1 (eukaryotic translation initiation factor 2 alpha kinase 1)
- EIF3B (eukaryotic translation initiation factor 3 subunit B)
- ENSG00000249773
- ENSG00000256646
- FAM220A (family with sequence similarity 220 member A)
- FASTKD4 (FASTK mitochondrial RNA regulator 4)
- FBXL18 (F-box and leucine rich repeat protein 18)
- FIGNL1 (fidgetin like 1)
- FKBP14 (FKBP prolyl isomerase 14)
- FOXK1 (forkhead box K1)
- FSCN1 (fascin actin-bundling protein 1)
- GET4 (guided entry of tail-anchored proteins factor 4)
- GGCT (gamma-glutamylcyclotransferase)
- GNA12 (G protein subunit alpha 12)
- GRB10 (growth factor receptor bound protein 10)
- H2AZ2 (H2A.Z variant histone 2)
- HERPUD2 (HERPUD family member 2)
- HIBADH (3-hydroxyisobutyrate dehydrogenase)
- HUS1 (HUS1 checkpoint clamp component)
- IGF2BP3 (insulin like growth factor 2 mRNA binding protein 3)
- INTS1 (integrator complex subunit 1)
- INTS15 (integrator complex subunit 15)
- IQCE (IQ motif containing E)
- KBTBD2 (kelch repeat and BTB domain containing 2)
- KDELR2 (KDEL endoplasmic reticulum protein retention receptor 2)
- KLHL7 (kelch like family member 7)
- KRCC1 (lysine rich coiled-coil 1)
- LANCL2 (LanC like glutathione S-transferase 2)
- LEKR1 (leucine, glutamate and lysine rich 1)
- LSM5 (LSM5 homolog, U6 small nuclear RNA and mRNA degradation associated)
- MAD1L1 (mitotic arrest deficient 1 like 1)
- MAFK (MAF bZIP transcription factor K)
- MALSU1 (mitochondrial assembly of ribosomal large subunit 1)
- MATCAP2 (microtubule associated tyrosine carboxypeptidase 2)
- MICALL2 (MICAL like 2)
- MINDY4 (MINDY lysine 48 deubiquitinase 4)
- MIOS (meiosis regulator for oocyte development)
- MPLKIP (M-phase specific PLK1 interacting protein)
- MRM2 (mitochondrial rRNA methyltransferase 2)
- MRPL32 (mitochondrial ribosomal protein L32)
- MRPS17 (mitochondrial ribosomal protein S17)
- MRPS24 (mitochondrial ribosomal protein S24)
- NIPSNAP2 (nipsnap homolog 2)
- NOD1 (nucleotide binding oligomerization domain containing 1)
- NUDCD3 (NudC domain containing 3)
- NUDT1 (nudix hydrolase 1)
- NUP42 (nucleoporin 42)
- OGDH (oxoglutarate dehydrogenase)
- OSBPL3 (oxysterol binding protein like 3)
- PALS2 (protein associated with LIN7 2, MAGUK p55 family member)
- PDGFA (platelet derived growth factor subunit A)
- PHF14 (PHD finger protein 14)
- PLEKHA8 (pleckstrin homology domain containing A8)
- PMS2 (PMS1 homolog 2, mismatch repair system component)
- POLD2 (DNA polymerase delta 2, accessory subunit)
- POLGARF (POLG alternative reading frame)
- POLR1F (RNA polymerase I subunit F)
- PPIA (peptidylprolyl isomerase A)
- PRKAR1B (protein kinase cAMP-dependent type I regulatory subunit beta)
- PSMA2 (proteasome 20S subunit alpha 2)
- PSMG3 (proteasome assembly chaperone 3)
- PSPH (phosphoserine phosphatase)
- PURB (purine rich element binding protein B)
- RAC1 (Rac family small GTPase 1)
- RALA (RAS like proto-oncogene A)
- RBAK (RB associated KRAB zinc finger)
- RBAK-RBAKDN (RBAK-RBAKDN readthrough)
- RNF216 (ring finger protein 216)
- RP9 (RP9 pre-mRNA splicing factor)
- RSPH10B (radial spoke head 10 homolog B)
- SCRN1 (secernin 1)
- SEC61G (SEC61 translocon subunit gamma)
- SEPTIN7 (septin 7)
- SMIM10L3 (small integral membrane protein 10 like 3)
- SNX13 (sorting nexin 13)
- SP4 (Sp4 transcription factor)
- SPMIP4 (sperm microtubule inner protein 4)
- STARD3NL (STARD3 N-terminal like)
- STK17A (serine/threonine kinase 17a)
- SUMF2 (sulfatase modifying factor 2)
- SUN1 (Sad1 and UNC84 domain containing 1)
- TAX1BP1 (Tax1 binding protein 1)
- TMED4 (transmembrane p24 trafficking protein 4)
- TMEM106B (transmembrane protein 106B)
- TMEM184A (transmembrane protein 184A)
- TNRC18 (trinucleotide repeat containing 18)
- TNS3 (tensin 3)
- TOMM7 (translocase of outer mitochondrial membrane 7)
- TRA2A (transformer 2 alpha homolog)
- UBE2D4 (ubiquitin conjugating enzyme E2 D4)
- UMAD1 (UBAP1-MVB12-associated (UMA) domain containing 1)
- URGCP (upregulator of cell proliferation)
- URGCP-MRPS24 (URGCP-MRPS24 readthrough)
- USP42 (ubiquitin specific peptidase 42)
- VOPP1 (VOPP1 WW domain binding protein)
- VPS41 (VPS41 subunit of HOPS complex)
- WIPI2 (WD repeat domain, phosphoinositide interacting 2)
- YAE1 (YAE1 maturation factor of ABCE1)
- YKT6 (YKT6 vesicular SNARE protein)
- ZDHHC4 (zDHHC palmitoyltransferase 4)
- ZFAND2A (zinc finger AN1-type containing 2A)
- ZMIZ2 (zinc finger MIZ-type containing 2)
- ZNF12 (zinc finger protein 12)
- ZNF316 (zinc finger protein 316)
- ZNRF2 (zinc and ring finger 2)

Gene class: Cell line expression cluster 67: Non-specific - Unknown function
